Organism: Drosophila melanogaster
Source: TFLink, small-scale evidence

Targets (1):
- Hsp70Ab (Heat shock protein 70 Ab): DNase I footprinting,inferred by curator [ORegAnno,REDfly]; PMID 20965965, 26578589, 2557338

Transcription factor: Top2 (Topoisomerase 2)
